Organism: Caenorhabditis elegans
Source: WormEnrichr library Coexpression Predicted GO Biological Process 2018
Set type: genes predicted for the term from their co-expression with genes already linked to it

Genes (200):
exc-7, dop-5, glc-3, gnrr-4, gar-2, npr-18, mgl-2, dop-2, magi-1, nca-2, unc-36, lad-2, che-12, dop-1, ckr-2, glr-1, sol-1, ncx-4, cka-2, unc-49, aat-5, nlp-14, unc-9, ceh-24, tub-2,
madd-2, slo-2, sad-1, klc-2, egl-21, gpa-3, grk-2, pag-3, unc-25, cab-1, scd-2, cal-4, flp-1, unc-33, stn-1, clip-1, rga-6, pdfr-1, unc-43, pac-1, mec-4, hda-4, qui-1, acy-1, unc-41,
kpc-1, tbc-8, jph-1, lin-59, unc-70, cca-1, egl-30, dop-6, apa-2, tpa-1, mec-1, eat-4, unc-31, pde-6, unc-73, mca-3, unc-77, sulp-1, gbb-2, unc-104, mgl-3, rimb-1, M03C11.1, tom-1, gcy-8,
kin-29, twk-17, ptp-3, bug-1, twk-39, unc-79, atgp-1, lgc-56, unc-16, unc-7, egl-10, aex-3, pde-4, egl-8, lgc-58, unc-80, lgc-46, lin-14, camt-1, cfi-1, lgc-39, dep-1, kcc-2, olrn-1, che-3,
tax-6, gar-1, unc-53, snt-3, dgk-1, feh-1, kin-2, trk-1, unc-68, pkc-1, unc-58, ser-3, unc-44, acy-2, snt-4, frm-3, plc-1, ptl-1, gbb-1, ckk-1, marc-5, tyra-3, F10E7.9, syd-1, shn-1,
lin-2, dlk-1, daf-4, rab-3, abts-3, madd-4, pde-3, sma-9, unc-14, ccb-1, cmk-1, daf-5, kin-1, kcnl-2, exc-5, gpa-7, tbc-16, cpna-5, egl-2, rbf-1, fmi-1, cho-1, jnk-1, ubc-17, unc-64,
syg-1, cccp-1, jac-1, unc-10, cha-1, tbc-18, K09E9.4, unc-18, gcy-22, F21D12.3, nlg-1, twk-7, amt-3, zoo-1, F54C9.7, dyn-1, mapk-15, plx-2, rpm-1, unc-103, glr-5, tmc-1, pde-1, hif-1, daf-37,
par-1, unc-2, flp-9, twk-43, cdka-1, lron-14, rbc-1, egl-19, npr-3, rig-6, zfp-1, unc-13, gpcp-1, B0198.3, zfh-2, snn-1, trp-2, sbt-1, cdk-14, tag-180, ida-1, slo-1, npr-16, spc-1, zag-1

Gene set: synaptic vesicle localization (GO:0097479)
